Organism: Arabidopsis thaliana
Source: Gene Ontology annotations
Aspect: molecular function
Evidence codes: EXP inferred from experiment; IBA biological aspect of ancestor; IDA direct assay; IEA electronic annotation

Genes annotated directly (2):
- FMN/FHY: enables, EXP PMID:16183635; EXP PMID:22002057; IEA
- FHY1: enables, IDA PMID:22002057; IEA; IBA

GO term: FMN hydrolase activity
Catalysis of the reaction: FMN + H2O = phosphate + riboflavin.
Identifier: GO:0090711
Synonyms: FMN phosphatase
Parent terms: is a phosphatase activity
